# Mauthner neuron

Organism: Danio rerio
Source: Alliance of Genome Resources curated wild-type expression
Aspect: zebrafish anatomy

Is a hindbrain interneuron.  Giant reticulospinal neurons possessing thick crossed axons and positioned dorsally in the hindbrain tegmentum at the level of entrance of the eighth cranial nerve.  The Mauthner neuron is paired. The M-cell has two large invariant dendrites: The lateral dendrite terminates in the sensory neuropil of the acoustico-lateral area, and the ventral dendrite terminates in the neuropil of the motor tegmentum. Fine dendrites are present, and mostly arise from three regions; from the terminus of each major dendrite and from the ventral surface of the perikaryon.

Genes expressed here (19):
- camk2a (calcium/calmodulin dependent protein kinase II alpha): (Hatching:Long-pec, RT-PCR) PMID:25047640
- camk2d1 (calcium/calmodulin dependent protein kinase II delta 1): (Hatching:Long-pec, RT-PCR) PMID:25047640
- cldnk (claudin k): (Larval:Day 5, immunohistochemistry) PMID:22020875
- cntn1b (contactin 1b): (Pharyngula:High-pec, RNA in situ) PMID:15691716
- csrp1a (cysteine and glycine rich protein 1a): (Adult, RNA in situ) PMID:22288476
- cxcr4b (C-X-C motif chemokine receptor 4b): (Pharyngula:Prim-15, RNA in situ) PMID:11731248; (Pharyngula:Prim-5, RNA in situ) PMID:11731248
- gabra5 (gamma-aminobutyric acid type A receptor subunit alpha5): (Larval:Day 4, RNA in situ) PMID:29702678; (Hatching:Long-pec, RNA in situ) PMID:29702678
- hoxc1a (homeobox C1a): (Pharyngula:Prim-5, RNA in situ) PMID:11493564
- kcna1a (potassium voltage-gated channel subfamily A member 1a): (Larval:Day 5, RNA in situ) PMID:24335214; (Hatching:Long-pec, RNA in situ) PMID:24335214
- kcnab2b (potassium voltage-gated channel subfamily A regulatory beta subunit 2b): (Larval:Day 5, RNA in situ) PMID:24335214
- mafba (MAF bZIP transcription factor Ba): (Segmentation:20-25 somites, RNA in situ) PMID:15175248
- mir34a (microRNA 34a): (Larval:Day 5, RNA in situ) PMID:17711588; (Adult, RNA in situ) PMID:17711588
- nefma (neurofilament medium chain a): (Larval:Protruding-mouth, RNA in situ) PMID:24089481
- pappaa (pregnancy-associated plasma protein A, pappalysin 1a): (Larval:Day 5, RNA in situ) PMID:25754827
- prkcg (protein kinase C, gamma): (Hatching:Long-pec, immunohistochemistry) PMID:20525069; (Hatching:Long-pec, immunohistochemistry) PMID:19366675
- prkcq (protein kinase C, theta): (Hatching:Long-pec, immunohistochemistry) PMID:17403595
- txnb (thioredoxin b): (Hatching:Long-pec, RNA in situ) PMID:31310794
- ucn1 (urocortin 1): (Hatching:Long-pec, RNA in situ) PMID:20533356; (Larval:Protruding-mouth, RNA in situ) PMID:20533356; 1 more
- zfyve26 (zinc finger, FYVE domain containing 26): (Adult, immunohistochemistry) PMID:39503232; (Adult, western) PMID:39503232

Identifier: ZFA:0009149
Parent terms: is a reticulospinal neuron; is a CNS short range interneuron; part of medulla oblongata; part of rhombomere 4
